# WNT-Ncore

Organism: Homo sapiens
Source: Signalink, ConsensusPathDB

Genes (32):
- ARRB1 (arrestin beta 1)
- BCL9 (BCL9 transcription coactivator)
- BTRC (beta-transducin repeat containing E3 ubiquitin protein ligase)
- CBY1 (chibby 1, beta catenin antagonist)
- CDC73 (cell division cycle 73)
- DAB2 (DAB adaptor protein 2)
- DKK1 (dickkopf Wnt signaling pathway inhibitor 1)
- FBXW11 (F-box and WD repeat domain containing 11)
- GATA3 (GATA binding protein 3)
- GPC3 (glypican 3)
- KREMEN1 (kringle containing transmembrane protein 1)
- KREMEN2 (kringle containing transmembrane protein 2)
- MACF1 (microtubule actin crosslinking factor 1)
- MAP3K7 (mitogen-activated protein kinase kinase kinase 7)
- MARK1 (microtubule affinity regulating kinase 1)
- MED12 (mediator complex subunit 12)
- MED23 (mediator complex subunit 23)
- NKD1 (NKD inhibitor of Wnt signaling pathway 1)
- NLK (nemo like kinase)
- NPR1 (natriuretic peptide receptor 1)
- PITX2 (paired like homeodomain 2)
- PPP2CA (protein phosphatase 2 catalytic subunit alpha)
- RANBP3 (RAN binding protein 3)
- ROR2 (ROR family WNT receptor 2)
- SFRP1 (secreted frizzled related protein 1)
- SFRP2 (secreted frizzled related protein 2)
- SMAD3 (SMAD family member 3)
- SMURF2 (SMAD specific E3 ubiquitin protein ligase 2)
- STK11 (serine/threonine kinase 11)
- TLE1 (TLE family member 1, transcriptional corepressor)
- WIF1 (Wnt inhibitory factor 1)
- YWHAB (tyrosine 3-monooxygenase/tryptophan 5-monooxygenase activation protein beta)
